# collagen metabolic process

Organism: Arabidopsis thaliana
Source: Gene Ontology annotations
Aspect: biological process
Evidence codes: IEA electronic annotation

The chemical reactions and pathways involving collagen, any of a group of fibrous proteins of very high tensile strength that form the main component of connective tissue in animals. Collagen is highly enriched in glycine (some regions are 33% glycine) and proline, occurring predominantly as 3-hydroxyproline (about 20%).

Genes annotated directly (1):
- AT1G68080 (2-oxoglutarate (2OG) and Fe(II)-dependent oxygenase superfamily protein): involved in, IEA

Further genes annotated to more specific terms (5):
- AT1G59970 (Matrixin family protein)
- AT1G24140 (Matrixin family protein)
- MMP (matrix metalloproteinase)
- AT2G45040 (Matrixin family protein)
- AT4G16640 (Matrixin family protein)

Identifier: GO:0032963
Synonyms: collagen metabolism
Parent terms: is a metabolic process
Child terms with annotated genes: collagen catabolic process (5)
